Transcription factor: ZNF7 (zinc finger protein 7)
Species: Homo sapiens
Database: ChEA3 tissue library, skin
Content: genes co-expressed with the factor in samples of this tissue

Co-expressed genes (300):
CYB5R5, AC007040.11, WNK4, CASP9, RP3-481F12.1, RP11-587P21.1, RP11-384B12.2, RP11-221H10.1, KCNJ14, RP11-526K21.2, RP11-686D22.7, NDUFB4P1, CSTF1, RP11-74D7.1, RP13-685P2.8, HMGN2P34, CCDC200, CTD-2033A16.2, PELO, ZNF433, POMGNT2, TMCO4, MED28, SLC35B1, ACBD7,
RP11-395L14.17, RP11-123K3.4, ZNF8, ARGFXP2, ADH5P3, FAM47E, NIBAN3, PIGC, LRP5L, XRRA1, TAF8, TRIM32, RP11-286N22.8, HINFP, FYTTD1, TSLIG3C, C5AR2, RP11-291O7.1, RPL39P40, RP11-58A11.2, RINT1, ZNF383, FRRS1L, LRTOMT, FAM227A,
SLC27A5, HEMK1, CTCFL, SCAND2P, AP4S1, LARP4B, HCAR1, ZNF611, SLC35E3, NANP, ZNF674, C15orf40, MSH5, CPLANE1, STK3, ZNF556, ZNF844, HERC2P8, HERC2P5, CA5A, C1QTNF2, LRRC57, ZBTB8B, RP11-307A17.2, TERB1,
CNN3P1, SCIMP, PDE4C, AL049794.1, YWHAQP5, A1BG, ZNF382, CCDC150, HYPK, HAMP, GOSR1, MPHOSPH10, OLA1P3, MTO1, ORAI2, ZNF713, RP11-956A19.1, CACNG8, ZNF549, ZNF559-ZNF177, ZNF567, ZNF789, RP11-44D5.1, DACT3, RP11-586D19.1,
SAG, RP11-252A24.2, WDR31, RP11-644F5.10, NAP1L6P, FCAR, F2RL3, GALR1, FOXF1, TTC16, MRPS17P1, IL10, SLC26A8, ART3, CATSPERB, TMEM192, P2RX5-TAX1BP3, EML6, SSTR2, XKR9, MBD5, KLB, SLC11A1, MPLKIP, NMNAT1,
NPFFR1, GYG2P1, RP11-5N19.3, C18orf54, METTL21A, PEX26, SPIB, GTF2IP11, ADGRD2, TRIM73, NR2F2, EDRF1, TCF23, STOML1, AC110926.4, BCAS4, COX11P1, RP11-58E21.1, SSX3, METTL2B, ZNF793, CCDC142, ZNF554, RP11-169L17.3, CTD-2521M24.4,
ETF1P2, ZNF506, RP11-347C12.3, ZNF37BP, ABCB9, CLN3, TMEM266, CYB5AP4, PKD1L2, C2orf92, ORC6, KCNA7, CDKL5, SEPTIN7P2, PRR19, KCNK3, CAPS, DRC8, AP003068.18, CFAP92, KIR3DX1, ZNF587, ARRDC5, RP11-153M7.3, CPT1C,
ABHD1, FANCF, ZNF557, KCNB1, ATP1A4, CHST12, CYP1A2, SFXN2, DSTNP2, TOGARAM2, OPRD1, CTD-2583A14.11, CRYBB2P1, C2orf81, INPP5B, L2HGDH, RP5-1000K24.2, FBXO24, NRDE2, C17orf107, AC156455.2, SMG1P7, MCF2L2, C4BPB, ZNF774,
RP11-210K20.6, SULT2A1, TRIM56, SLC28A2, MIOX, CEACAM8, ZNF766, STAG3L3, PCDHA4, PDZD7, POLE3, PDE6A, FAM76A, TRPM6, CRX, SPACA6, SPIRE2, RPS6KL1, TMEM120B, RBM22P2, PNRC2P1, TSSC2, RRN3P1, TMEM105, PPP5D1P,
CRBN, ZNF665, ZNF814, OPA3, ACOT11, LAIR1, RILPL2, CFAP74, MORN3, MTCO1P25, RILPL1, C4orf36, IYD, KIF6, LA16C-431H6.6, FBXL18, WNT9B, RP11-270M14.1, ZNF546, C12orf76, WHAMMP2, NCMAP, UBE2W, PSPN, NUGGC,
PROSER3, CBFA2T2, PARP15, LY9, AC016712.1, DFFB, CHST6, ZNF189, ZSWIM7, USHBP1, TRIM52, RNF115, ZNF891, CTD-2554C21.2, RASGRP3, ADGRG2, EYS, CEACAM22P, KCNG4, CABP4, IL40, ZNF875, RAD51D, WHAMMP3, BTBD19,
IL12RB1, SRIP2, NOS2P3, LINC03042, RAB26, MYT1L, PCDHA9, HMGB1P3, POU5F1B, SWSAP1, LRCH3, WTIP, RP11-229P13.2, ASB18, ZNF347, STAG3L2, GLIPR1L2, RP11-91P24.1, ZNF169, EFCAB12, CYP3A5, RP11-805L22.2, AC009967.3, RHEX, MED17
